cytosolic transport (GO:0016482)
Drosophila melanogaster, FlyEnrichr library GO Biological Process 2018

Set type: genes annotated to a Gene Ontology biological process

Genes (37):
Acsl Arl5 CG1116 CG15099 CG2747 CG33635 CG4074 comm comt dor fab1 g GCC185 Hrs IPIP Klp98A Lrrk Membrin mop Rab14 Rab6 Rab9 Rich scat Snx1
Snx6 Sys1 Syx6 Vps26 Vps29 Vps35 Vps51 Vps52 Vps53 Vti1a Vti1b wash
